# Macrophage, Large peritoneal

Organism: Mus musculus
Source: CellMarker 2.0
Tissue: Large peritoneal
Condition: normal

Marker genes (2):
- Adgre1 (adhesion G protein-coupled receptor E1): reported as F4/80; experiment (PMID 31414712)
- Itgam (integrin alpha M): experiment (PMID 31414712)

Cell Ontology: CL:0000235
Papers: Bhlhe40 and Bhlhe41 transcription factors regulate alveolar macrophage self-renewal and identity. The EMBO journal 2019 (PMID 31414712)
